Organism: Drosophila melanogaster
Source: Alliance of Genome Resources disease annotations
Evidence codes: IEA electronic annotation

Associated genes (2):
- CG17249 (uncharacterized protein): implicated via orthology, IEA based on PRCC (Hsa)
- Myc (Myc): marker via orthology, IEA based on MYC (Hsa)

Disease: papillary renal cell carcinoma
A renal cell carcinoma that is characterized by the development of multiple, bilateral papillary renal tumors.
Identifier: DOID:4465
Synonyms: chromophil carcinoma of kidney; papillary kidney carcinoma; papillary renal cell carcinoma 1; PAPILLARY RENAL CELL CARCINOMA TYPE 1; RCCP1; sporadic papillary renal cell carcinoma
Parent terms: is a papillary carcinoma; is a renal cell carcinoma
